GO term: 8-oxo-7,8-dihydroguanine DNA N-glycosylase activity
Species: Drosophila melanogaster
Database: Gene Ontology annotations
Description: Catalysis of the removal of 8-oxo-7,8-dihydroguanine bases by cleaving the N-C1' glycosidic bond between the oxidized purine and the deoxyribose sugar.
Identifier: GO:0034039
Synonyms: 8-oxoG DNA N-glycosylase activity
Parent terms: is a oxidized purine nucleobase lesion DNA N-glycosylase activity
Aspect: molecular function
Evidence codes: IBA biological aspect of ancestor

Genes annotated directly (1):
- Ogg1 (8-oxoguanine DNA glycosylase): enables, IBA
